microRNA: mmu-miR-21a-3p
Species: Mus musculus
Database: DIANA-TarBase v9

Targets supported by HITS-CLIP (2656):
Ap3d1, Rap2b, Antxr2, Scn1b, Huwe1, Atad2b, Rps8, Wdsub1, Atxn7, Polq, Ubxn4, Stk39, Depdc5, Gan, Abhd17c, Nck1, Nol6, Ctnna1, Vps8, Chm, Pja1, Top2a, Tmem131, Golga4, Otud4,
Macf1, Arhgap15, Rfx7, Vps26b, Ctnnd1, Tfdp1, Cntrl, Cd63, Tle4, Utrn, Cep97, Hspa4, Smc6, Il6ra, Itm2b, Tmem258, Psmb4, Tmem185a, Syne3, G2e3, Cnot10, Rnf141, Trmt6, Csf1r, Cdc50a,
Zbtb41, Hdac4, Nisch, Numa1, Ahnak, Lrch3, Vps13d, Cep20, Ubfd1, Bmpr2, Pprc1, Akap9, Mrps24, Trim33, Chd9, Nlrc5, Rb1cc1, Tpd52l2, Ccdc71, Msn, Atp9a, Ctc1, Tet2, Hsd17b4, Eif4g1,
Ap3b1, Pqbp1, Kif21b, Stxbp3, Lcp2, Tmem60, Arih2, Sbf2, Smap1, Ppig, Impa1, Dlg3, Syne2, Gnai3, Scarb2, Samtor, Sos1, Sbno1, Iws1, Mtbp, Lpin2, Rsrp1, Jarid2, Prrc2b, Pxk,
Hic2, Vbp1, Tbc1d8b, Rbms1, Cpsf6, Ch25h, Atp10a, Srcap, Xpo6, Stxbp5, Actb, Ints7, Senp5, Nploc4, Tmem167b, Sdc3, Tmem64, Timp2, Plcb4, Nsd1, Hbs1l, Stam, Purb, Tmem147, Mpzl3,
Acat1, Eif4e3, Atf7ip, Ago2, Ms4a4b, Apbb1ip, Lyar, Tcp1, Dap3, Rnf152, 6430548M08Rik, Rmnd5a, Proser1, Hacd3, Nup93, Hexim1, Sfpq, Tmem101, Hif1a, Acsbg1, Cnot6, Ttf2, Mars2, Sh2d4b, Fnbp4,
Acvr1b, Lrba, Agfg1, Atp13a2, Atp7a, Ahctf1, Ostm1, Bnip3l, Hat1, Septin6, Id2, Anapc2, Adam19, Patl1, Pttg1ip, Nipsnap3b, Fbxo22, Kdm6a, Zfp91, Szrd1, Tex264, Rnf138, Stat6, Rhbdf2, Ube2g1,
Gpr146, Ttc27, Ltn1, Usf3, Sema4d, Fbxl5, Thoc2, Herc2, Uqcr10, Ankrd10, Ppp1r11, Camkk2, Add1, Npat, Bdh1, Igf2r, Pxmp4, Rcor1, Idnk, Psap, Shisa5, Atp11b, Tg, Dars1, Gcfc2,
Usp12, Oga, Zc3h6, Wbp1l, Ncbp1, Usp22, Iah1, Tsn, Dgkz, Rab14, Hspd1, Dnmt1, Lrrc58, Rock2, Abhd17b, Hpf1, Rc3h2, Peak1, Mtmr9, Castor1, Pik3ca, Pus10, Rbm15, Phf14, Ercc6l,
Lrig2, Srgn, Ppil4, Tmem184c, Arid2, Cit, Tacc1, Eea1, Gorasp2, Scaf11, Ankrd44, Tut4, Slc39a1, Tnrc6a, Gmps, Odf2, Scrn3, Uck2, Prkca, Otud1, Rin2, Pmpcb, Dnajc14, Slc43a2, Cse1l,
Sorl1, Slc4a2, Ankhd1, Zfp983, Mcm3ap, Ube2d2a, Commd10, Psma6, Rabgap1, Copa, Npc2, Rheb, Stk26, Ppp3cb, Psmd11, Med23, Cdk6, Zfp367, Cdc14b, Nup188, Nipal1, Wdr47, Pdp1, Dnase1l1, Papola,
Lman2, Etf1, Maea, Ube2j1, D5Ertd579e, Dctn4, Glyr1, Mapk8, Ndrg2, Ndfip2, Cnih1, Cyb5b, Mob3a, Serinc5, Cnn3, Rad23b, Utp3, Brd10, Ankrd17, Ar, Smg1, Calm2, Tnpo1, Ccdc71l, Slc2a1,
Dgkh, Sh2d2a, Ccdc6, Ythdc1, Psmc2, Ccser2, Ccdc22, Wsb1, Socs4, Ccar1, Usp31, Os9, Atp2b1, Reep1, Uba1, Cd36, Tsc22d2, Phf12, Xylt1, Nfyb, Msantd2, Prr3, Ktn1, Slc25a51, Wipf1,
Rsf1, Ogt, Eps15, Ado, Nf1, Herpud2, Tm9sf3, Ttc39b, Hcfc1, Foxo1, Susd6, Sdha, Phtf2, Qki, H2-D1, Nr4a3, Leprotl1, Gsto1, Rap2c, Mcm3, Hectd4, Tiparp, Rev3l, Pcnp, Slc9a1,
Rad51b, Smad2, Garre1, Fbxo32, Bhlhb9, P4ha1, Alkbh5, Atf3, Scai, Dnajc11, Pdia3, Sgpp1, Smarcd1, Rlim, Swt1, Csnk1a1, Smndc1, Grwd1, Csnk1g3, Nr3c1, Zcchc10, Slf2, Srsf6, Tmem59, Dus2,
Rbm39, Api5, Ramp3, Ppp4r3b, Rnf123, Dym, Entpd5, Sema6d, Kansl1, Polr2a, Naa40, Hsbp1, Srsf1, Mrps22, Casp8ap2, Abcc1, Rars1, Slc20a2, Asap1, Sdf4, Kdm5b, Knl1, Gpbp1l1, Caprin1, Wars1,
H2-K1, Ipo9, Josd1, Elk3, Marchf7, Ptpn12, Scd2, Cyb561, Fyttd1, Cep55, Rars2, Idh3b, Ggnbp2, Zranb1, Socs5, Usp15, Kif5b, Zkscan1, Mia2, Fbxw11, Smc4, Yju2b, Brd2, Reck, Rpap1,
Tpp2, Crybg2, Xpot, Bnip2, B3gnt2, Taok1, Pkd1, Parp14, Rab6a, Piga, Prcp, Lrrc57, Emg1, Crebbp, Actr10, Med14, Taf15, Itpk1, Uso1, Scaf4, Cacybp, Hspa4l, Nipsnap1, Bbs12, Zfr,
Ufl1, Tlk2, Phka2, Kntc1, Fndc3a, Slc19a2, Eef1a1, Uhrf1, Dnpep, Plk3, Mtdh, Arglu1, Chrna6, Clcn3, Lcor, Kpna6, Tor1aip1, Lrrc8c, Ncoa7, Jmjd1c, Pak2, Trib1, Ptp4a1, Kdm2a, Mppe1,
Mcl1, Rnf41, Arb2a, Tspyl4, Txndc15, Zbtb14, Ehmt1, Ggta1, Prpf19, Nanos1, Pi4kb, Strap, Nckap1, Rassf3, Dhx58, Dnah7a, Atp6v1a, Cdc14a, Chd3, Slc37a1, Atp6v1h, Mga, Fasn, Zzef1, Hmbs,
Sec23a, Idh3g, Copb2, C1qc, Skil, Ctr9, Oat, Zfp248, Lsm14a, Xpo4, Ccdc28a, Hnrnpl, Usp14, Anks3, Nudt4, Pafah1b2, Ppp1r16b, Pdhb, Klf5, Tbc1d14, Usp47, Cdc16, Klhl2, Lats1, Ccdc126,
Mcm4, Hipk1, Cnot11, Slc75a1, Celf1, Dkc1, Rai1, Rbm45, Ctsd, Tomm34, Ndufaf4, Rps13, Yars1, Galnt2, Cnnm4, Rfx3, Fmnl1, Chd2, Ankrd9, Pld3, Ptcd3, Gtf2i, Cdc27, Dbf4, Ulk1,
Fanci, Niban2, Snx30, Mob1b, Vdac2, Ctsb, H3f3a, Slc25a36, Rbm12, Zfp280d, Itgav, Synj1, Cox4i1, Picalm, Arhgap19, Hspa13, Il12rb2, Atmin, Klf7, Cilk1, Slc12a4, Txk, Zfp280c, Acvr2b, Nxt1,
Hsp90b1, Cmtm6, Slc17a6, Spp1, Wac, Mms22l, Eaf1, Hook3, Atp6v1b2, Xpo7, Pfdn2, Pofut2, Ranbp1, Top2b, Gas7, Rrad, Nap1l1, Trip11, Lbh, Hnrnpc, Pnrc1, Ipmk, Arhgap12, Klhl24, Lrpprc,
Mapk9, Vti1b, Gpr171, Ncapd3, Gsk3b, Lrp6, Smg9, Bicral, Ppp6c, Atg9a, Tsc22d3, Rftn1, Plk2, Csnk1g1, Anapc1, Bltp2, Copg2, Mtpn, Pla2g15, Cep192, Pou2f1, Nbeal1, Atp6ap1, Lypla1, Pias1,
Tubgcp3, Ap2a1, Irf4, Ints6, Dyrk2, Gpat3, Pip4k2a, Iffo2, Stap1, Tcea1, Zmym4, Zfp773, Txndc17, Slc38a2, Tmem164, Irf2bp2, Cdkn1b, Lamp2, Foxj3, Mon2, Frmd6, Sash1, Eif1a, Abhd18, Vopp1,
Brox, Ppp2r2a, Samd4b, Pmvk, Brd4, Stard4, Osbpl9, Osbpl8, Xpo1, Sike1, Dda1, Ppp4r1, Limd2, Mapk14, Mex3c, Anapc4, Pcgf3, Clpx, Lrrc41, Anp32e, Kremen2, Orc3, Mef2d, Uri1, Setd5,
Rab21, Clta, Pdcd6ip, Nemf, Efr3a, Srsf4, Cnot7, Dync1i2, Dgkd, Kif18a, Per1, Dcun1d5, Usp45, Dnaaf9, Hdc, Rnf125, Katnbl1, Zfp275, Tet1, Wdr37, Psmd12, Pafah1b1, Zfp746, Sltm, Tmem87a,
C9orf72, Bub1b, H3f3b, Fbxw2, Hltf, Caml, Gtf2a1, Dock10, Pros1, Lmnb1, Tle3, Ppp2r1b, Snrpb2, Mospd2, Spata13, Cpeb4, Gpd1l, Rpap3, Mapkapk2, Tpcn1, Elf2, Nucks1, Samhd1, Prdm1, Smurf2,
Eapp, Itga6, Angel2, Jag1, Skic3, Wtap, Aspm, Kbtbd11, Btbd7, Stk40, Arl6ip1, Hdlbp, Ngly1, Zfp827, Rnf19b, Dhdh, Cog5, Ptger2, H2-M3, Mastl, Stag2, Mob3c, Tardbp, Dhx34, Hspa9,
Sh3kbp1, Abtb2, Wdr45b, Vta1, Fkbp1a, Nup98, Atad1, Tigit, Kmt2c, Vps37c, Cert1, Crebzf, Slc4a7, Rpia, Cdc20, Prdm16, Amfr, Cldn12, Slc2a3, Dnajc8, Pcf11, B4gat1, Rack1, Ralgapa1, Chd7,
Spag9, Ubqln1, Tent4b, Arfgef1, Marchf6, Ghitm, Marf1, Vps13a, Abca1, Ap1g1, Cul1, Mcm2, Retreg2, 1700025G04Rik, Mocs2, Akap11, Slc68a1, Znrf1, Cdca8, Focad, Vps33b, Ankrd28, Tbca, Pms2, Stil,
Rsbn1, Snx18, Ufd1, Rabgap1l, Ptgir, Trim23, Arf1, Col18a1, Ssh2, Rps5, Tsfm, Fnbp1, Pdk1, Riok3, Atl3, Rhot1, Mllt3, Sh2b1, Man2a1, Tsg101, Creb3l2, Rab24, Tmem128, Ncor1, Virma,
Nup160, Agpat1, Tbc1d1, Ddx20, Gnl2, Abce1, Sil1, Arid4b, Hapstr1, Rab33b, Tiam1, Vps54, Arf4, Immt, Hps6, Gmfb, Gucd1, Serp1, Nudcd3, Map3k5, Gxylt1, Dapk2, Nrip1, Nol4l, Il4ra,
Tapbp, Dnajc5, Cip2a, Ankfy1, Ric1, Gpatch8, Akirin1, Rb1, Tmed8, Cd82, Zfp592, Eloc, Hbegf, Mdh1, Rras2, Lrrc40, Gbp5, Eml4, Npas2, Cd200, Rgs3, Ppm1a, Map3k3, Klf6, Mmadhc,
Tmem185b, Ube4a, Prkd2, Tnrc18, Osbp, Bach2, Mdfic, Alg9, Ankrd52, Zeb2, Mid1ip1, P4hb, Cdk19, Pbrm1, Itgal, Acap2, Pgrmc2, Epc1, Atxn7l3, Phf11b, Mettl9, Myadm, Cd164, Tnrc6b, Nrn1,
Cul4a, Arhgap11a, Gnb1, Ythdf1, Dnajc7, Mcts1, Dixdc1, Map3k12, Il6st, Farsb, Nab1, Ahcyl2, Galk2, Qrich1, Naa35, Spg11, Agps, Zyg11b, Camk2g, Guf1, Desi2, Zfp322a, Cd79a, Zbtb5, Pum1,
Tspan14, Zwint, Bicdl1, Rmnd5b, Tmem45a, Mbnl3, Mgat1, Cep104, Ehhadh, Trib2, Hnrnpu, Psmd1, Heatr5b, Ubp1, Mid2, Cript, Pcgf5, Sqle, Ppp6r3, Prkar1a, Smcr8, Cep120, Slc71a2, Cbl, Hmga2,
Trp53bp1, Aqp11, Hprt1, Bhlhe41, Casp2, Cept1, Slc45a4, Arel1, D16Ertd472e, Hipk2, Prickle3, Cdk7, Unc50, H1f5, Ddb1, Cdyl, Slc25a17, Lin7c, Emc2, Hccs, Cd81, Cog3, Dynlrb1, Glmn, Slc37a3,
Ddit4, Zdhhc15, Slc33a1, Ergic2, Ap1s2, Kmt2e, Zfc3h1, Arrdc3, Sec24b, Pigc, Mctp1, Arhgap35, Rrp36, Gpm6b, Supt6, Hs3st3b1, Snip1, Parp6, Zfp101, Parg, Stk35, Rdh14, Kctd5, Phactr2, Rhoq,
Hook1, Ccnd2, Ero1a, Gtf2f2, Cyld, Slc30a5, Kctd9, Arl6ip5, Abr, Becn1, Ddx17, Zfp512b, Limk2, Srgap2, Ssbp2, Ctla4, Bcor, Smpdl3a, Sptlc2, Thy1, Rer1, Rab12, Pola1, Ppip5k2, Smchd1,
Paip2b, Gng12, Zfp644, Cramp1, Mier3, Kidins220, Ptgr3, Tor1aip2, Mapk6, Ubn2, Baz1b, Fdx1, Snx5, Snx27, Nemp2, Rarg, Mtf2, Rab32, Atxn1, Wapl, Atad2, Prkar2a, Ppp1cb, Med12, Ubr5,
Septin7, Adipor2, Spry2, Elf4, Rnf128, Eif4b, Pcid2, Dbi, Tgfbr2, Bcl2l1, Wnt10b, Ttc33, Tent4a, Acap1, Appl1, Mfn1, Atp13a3, Rangap1, Bms1, Nabp1, Clock, Rdh10, Sptlc1, Ctso, Gtf3c1,
Kpnb1, Pou2f2, Ncapg2, Insr, Ap5b1, Dcun1d2, Naa50, Tgs1, Phf20l1, Dipk1a, Zfp36, Smyd5, Vrk1, Fbxo11, Eif3e, 2310022B05Rik, Galnt7, Fam13b, Frmd8, Lpin1, Noc2l, Erlin1, Kazn, Pja2, Pde7a,
Sephs2, Necap1, Zbtb9, Ripk2, Cdc40, Add3, Bclaf1, Smad4, Mtmr6, Pi4ka, Sin3a, Gfm2, Pigq, Birc3, Uggt1, Cops2, Cfap97, Gprasp1, Eef1b2, Gars1, Pdzd8, Cldn10, Mycbp2, Fam8a1, Zfp207,
Fosl2, Orc2, Ireb2, Nup133, Apbb3, Iqsec1, Tspan9, Rxylt1, Bcl2l11, Cpne3, Dnlz, Sell, Rnf10, Nudt3, Pold2, Nbn, Tra2a, Cul9, Mospd1, Vsir, Smg5, Senp1, Pank3, Ndst1, Irf2,
Wdr55, 9530068E07Rik, Slc16a10, Cst3, Ythdf3, Cxcr4, Odc1, Mcm6, Trpm7, Odf2l, Fsd1l, Braf, Eif5b, Ipo11, Tmem168, Ddx19a, Sik1, Usp19, Gdi1, Srgap3, Grpel1, Adarb1, Mosmo, Prkacb, Smarcal1,
Wdr11, Usp33, Pdcd2l, Rnf4, Ube2d1, Aaas, Rfwd3, Itsn2, Rap1b, Sipa1l2, Rad50, Pik3c2a, Zmym2, Fancd2, Smarca5, Pcbp1, Nr2c2, Pikfyve, Zfp445, Pik3r5, Epm2aip1, Dock4, Mboat2, Sec22a, Lnpep,
Ccdc141, Irf2bpl, Dmtf1, Smc2, Nsun2, Sec24c, Trmu, Abcb7, Eif5a, Togaram1, Etnk1, Plekhb2, Runx1, Mtch2, Mboat7, Rbbp6, Ets1, Sap130, Mindy2, Rabac1, Csnk1d, Utp4, Actr2, Mlec, Oxsr1,
Suz12, Eif2s3y, Itm2a, Asb3, Tmem33, Trdmt1, Hmga1, Zfp451, Cops7a, Aff4, Jag2, Abraxas2, Cox5a, Clcc1, Ugcg, Mtss1, Dnajc18, Anks1, Psmb1, Tmem179b, Fxyd5, Nfatc3, Soat1, Hnrnpd, Il10rb,
Cadm1, Ube4b, Pitpnb, Cdk17, Rictor, Cd2ap, Peli1, Eif2ak4, Apobec3, Dnajc2, Raver1, Cdc42, Arid4a, Myo5a, Tmem209, Snw1, Ranbp2, Msi2, Celf2, Polr2b, Armh3, Cdc23, Hcfc2, Cobll1, Rnf145,
Ate1, Abcb1b, Kcmf1, Ambra1, Chek1, Usp3, Pcdh7, Cluh, Ikbke, Golph3, Arfgef2, Zbtb38, Zdhhc20, Mob1a, Cope, Tagap, Snx6, Tmem115, Rpp30, Chd1, Cops5, Lamc1, Mlxip, Eif3h, Txnl1,
Rassf2, Ewsr1, Mnt, Gdap2, Zfp770, Mtmr3, Zfp319, Dvl3, H2az2, Plagl1, Elovl5, Tbk1, Top1, Ak4, Dcaf1, Smarcc2, Kpna1, Wdr35, Prpf3, Med21, Camsap2, Ep300, Rab2a, Zbtb37, Npepps,
Tmem230, Dlat, Fmr1, Cemip2, Vkorc1l1, E2f7, Nup88, Cic, Fryl, Vmp1, Tpi1, Polh, Zfp516, Alg8, Cd151, Ist1, Jade1, Ctsz, Rsl1d1, Adnp, Zfx, Sfmbt1, Bcl11b, Elmo1, Kcnab2,
Med13, Nedd1, Zmym3, Esyt2, Trim24, Nras, Prrc2c, Acbd3, Apeh, Hck, F8a, Kdm4c, Mims1, Man1a, Wdr26, Cux1, Slc35a1, Gtpbp2, Pigo, Dhx40, Abca5, Wls, Rab8a, Ect2, Pabpc1,
Cd40lg, Tmem175, Elac2, Ncapd2, Edc4, Trappc13, Atp6v1f, Tlr13, Atf6, Wdr45, Ttc3, Usp7, Trrap, Tspan13, Zbtb8a, Clip1, Mff, Msh6, Cln6, Khdc4, Tomm70a, Trappc11, Mib1, Atp6v0a2, Alyref2,
Sirt1, Vps13c, Bicd2, Tmem40, Zfp148, Slc11a2, Wnk1, Alkbh1, Kras, Fam72a, Lss, Tent5a, Mafg, Arl6ip6, Ankrd46, Rab1a, Klc1, Zmiz1, Ccl4, Msl1, Ap5m1, Cpd, H13, Ugp2, Dcaf15,
Oser1, Sdad1, Fancb, Heatr5a, Hmgxb4, Ttll12, Serinc3, Gosr1, Cbx5, Dusp4, Serpine1, Psma4, Cdk13, Dhcr24, Atf1, Cyth3, Atf7, Irgm2, Ccni, Arl4c, Slc43a3, Stambp, Pias4, Sall2, Mt2,
Zdhhc12, Bbs5, Rab11a, Safb2, Zxdb, Slc23a2, Themis, Gucy1a1, Septin11, Gid4, Sf3b1, Dennd11, Arid5b, Dhx29, Jazf1, Cul3, Dhx36, Ypel3, Rab27a, Zfyve16, Trim37, Ap1s3, Ctdspl2, Ndrg1, Nhlrc2,
Surf4, Myo6, Polr3k, Fxr1, Ccl2, Rps9, Kpna3, Kdelr1, B4galt7, Stk4, Ago3, Elovl6, Trps1, Igf1r, Phip, Lcp1, N4bp2, Dock8, Gas2l3, Ppp3cc, Zfp652, Nup153, Impact, Calcrl, Hmmr,
Eif4h, Usp38, Rpl4, Foxp1, Gpcpd1, Glrx3, Laptm5, Nufip2, Gabarap, Siah1b, Aldoa, Gtf3c3, Clint1, Stk11, St8sia1, Cyp51, Pdgfb, Pdcd7, Cox7a2l, Tcp11l2, Kpna4, Dock9, E2f3, Spryd3, Far1,
Tmx4, Dynlt3, Acsl3, Ppp1cc, Stard7, Senp7, C1galt1, Adam17, Pcmt1, Clec4n, Upf1, Spidr, Cd14, Mapk1ip1l, Topbp1, Cdan1, Atxn10, Rela, Elp1, Fem1c, Dtd2, Lck, Usp37, Med1, Dcun1d3,
Itpr1, Epas1, Tmem170b, Man2b1, Tspan4, Bphl, Psme4, Mzt1, Naa12, Rbm33, Pitpnc1, Fnip1, Lgalsl, Cep170, Opa1, Dut, Ncapg, Apaf1, Amer1, Sec11c, Prkdc, Rsrc2, Ddx10, Lcorl, Plagl2,
Rnf167, Map4k4, Trim41, Ttyh3, Atg5, Sec31a, Best3, Ints5, Luzp1, Lonp2, Eif1b, Chpt1, Ptpn1, Htra2, Rtcb, Mrtfb, Rbm27, Prkcq, Psen1, Mtmr4, Ikzf2, Rrp15, Wdr82, Dmxl1, Matr3,
Selenop, Rrm2, Stk38, Tial1, Ndfip1, Arid3b, Alg2, Cast, Mettl15, Dip2b, Ccnb1, Dnaja2, Tgfbr1, Kdm5c, Fubp1, Atp5f1b, Spin1, Emsy, Txndc12, Btg1, Ap4b1, Reep5, Sart3, Prr14l, Cnot6l,
Ltap1, Plcl2, Cd93, Ttbk2, Cdc37l1, Zfp329, E2f8, Pwwp2a, Nup210, Zmynd8, Lat2, Slc16a1, Map2k1, Dock11, Serbp1, Hipk3, Pten, Ucp2, Cspp1, Dnajb14, Bclaf3, Zmynd11, Sfxn3, Abhd2, Stt3b,
Adprh, Ocrl, Gpr107, Ddx3x, Spred1, Setd2, Psmd14, Usp9x, Cdc7, Pdha1, Ppp1r12a, Cds2, Slc16a6, Ino80d, Psmb8, Bcar3, Polr1d, Prmt7, Jak1, Mrps18b, Zbtb1, Srpk1, Rraga, Rab7, Ncf1,
Sirpb1c, Rab5a, Slc35e2, Bltp3a, Rtraf, Rabl3, Otud7b, G3bp2, Aptx, Psmd10, Kctd10, Btla, Pfkp, Stk10, Mtx2, Lrrc47, Mbd2, Atg16l2, Mrpl50, Nfe2l2, Eed, Dpy19l4, Piezo1, Aebp2, Brwd3,
Xxylt1, Phc3, 4921524J17Rik, Rpp14, Edc3, Mta2, Faf1, Son, Chp1, Fam91a1, S1pr1, Pura, Zfp655, Map3k4, Capza2, Ubn1, F2rl2, Klhdc3, Hemk1, Cox17, Nfxl1, Plxnc1, Pkmyt1, Ints8, Lims1,
Slc25a46, Sucla2, H2-Eb1, Cyb5r3, Fos, Smad5, Ubash3b, H2bc18, Znrf3, Tubgcp6, Sf3b3, Dnmt3a, Itk, Brat1, Ccnt2, Ecpas, Tasor2, Cdk8, Zbtb44, Cd28, Sptan1, Lrig1, Crk, Mtor, Ptpra,
Zfp646, Snrpb, Fasl, Atxn1l, Tbc1d15, Prpf38b, Pgm2l1, Dicer1, Atm, Deaf1, Rapgef6, Cdt1, Mfsd1, Csk, Dpysl2, Lpp, Socs1, Trip12, Bbx, Drg2, Klhdc10, Thada, Cnot1, Idh1, Ccar2,
B3galnt2, Phf20, Ccnc, Nampt, Cpsf7, Asb8, Tnfsf8, Fli1, Clec4a3, Arhgef2, Bsg, Snx4, Maml2, Foxk2, Orai1, Imp3, Sp3, Rprd2, Cct7, C1galt1c1, Vldlr, Csde1, Adap1, Adgrl2, Eif3c,
Rbbp8, Hdac7, Cd47, Panx1, Fam53b, Marcks, Smarcad1, Slc37a4, Treml2, Arpc1a, Dennd4b, Emp1, Tent5c, Ddx5, Dlgap5, Spty2d1, Psmd5, Rsbn1l, Ahr, Usp28, Stau1, Ubr4, Fam133b, Ube2w, Kdm7a,
Sec61b, Ebna1bp2, Lrrfip1, Eif6, Fam193b, Rnf2, Kifbp, Ssr2, Myh9, Cacul1, Brd8, Pik3r1, Med20, Atp2a2, Nasp, Sar1b, Bcl6, Ube3c, Polr3c, Rufy3, Ptbp2, Mepce, B4galt1, Ddx3y, Vapa,
Arpc2, Calm1, Zbtb11, Msl2, Cops3, Uhrf2, Atp11a, Rab8b, Pa2g4, Asb7, Ccnl2, Fkbp4, Lrrc42, Cpne1, Dhx9, Slain2, Fbxw7, P4ha2, Secisbp2l, Rae1, Pspc1, Zhx1, Zbtb6, M6pr, Armc8,
Sox5, Nucleolin, Sqstm1, Arl6ip4, Birc6, Sacs, Timm10b, Rab3a, Cct5, Vim, Ddx46, Rnf38, Ark2n, BC005537, Rbl2, Zfp706, Rac2, Srebf1, Mettl14, Slc12a2, Zfp518a, Zfp26, Ptgfrn, Kdm5a, Ipo7,
Arl8b, Ddhd1, Ankrd11, Irs2, Edf1, Mybbp1a, Taf1, Ncaph, Tecr, Srsf11, Pard6b, Smim30, Zfp36l2, Samsn1, Cep350, Wdr20, Ctcf, Supt20, Stt3a, Tmem126b, Psd3, Jak2, Btaf1, Eomes, Gramd1b,
Cdk2ap2, Mphosph8, Ddi2, Kdm1a, Mafk, Rapgef1, Tmem63b, Herc3, Fis1, Efcab14, Wasl, Nfil3, Copg1, Hnrnph1, Kdsr, R3hdm1, Incenp, Cul7, Mmgt1, Ccdc50, Csmd1, Zmym1, Aldoc, Zfp292, Taf4b,
Rasa1, Lrrc59, Dnajb4, Prmt2ip, Ptprc, Cdk9, Jmy, Pde4b, Plod2, Vps51, Kmt2d, Snrnp200, Tgif1, Fam76b, Bcas2, Rsad2, Ckap5, Il7r, Canx, Zfp622, Sesn1, Sptbn1, Nop56, Gpx1, Clcf1,
Nop9, Acsl4, Fads1, Tnrc6c, Ttc7b, Id3, C1d, Rcor3, Naa16, Ahdc1, Cnot4, Snn, Clasp1, Pask, Tmcc1, Inpp4a, Gimap6, Thoc1, Vps35, Sp4, Prpf39, Acvr2a, Sh3gl3, Rasa2, Smc3,
Ranbp9, Txndc9, Baz1a, Tm9sf2, Epc2, Nkiras1, Gem, Gzmb, Bag6, Ddx21, Ptp4a2, Cacna1d, Slc35a3, Sf3b2, Naa15, Lrp12, Alg10, Nsd3, Heatr1, Ifrd1, Mindy3, Ammecr1, Maf, Morc2a, Ecd,
Dop1b, Rnf139, Fam117b, Rbm38, Rcbtb1, Zmym6, Hnrnpk, Saraf, Arl5b, Dennd1b, Fktn, Rac1, Spast, Mettl26, Esd, Znrf2, Esf1, Elf1, Polr2g, Triap1, Pi4k2b, Pigm, Hibadh, Gpam, Cdk12,
Mbnl1, Bri3bp, Crtc3, Ptger4, Crim1, Spcs2, Bet1, Wdr24, Atrn, Il16, Rcc2, Maip1, Prkab2, Atxn2l, Mat2a, Tsc1, Coq10b, Rbm15b, Mrpl32, Spata2, Zfp512, Morc3, Ctsc, Pcbp2, Plekha5,
Cab39, Eif4a2, Gata3, Bmpr1a, Sec24a, Iqgap1, Tnfaip3, Cd3d, Asf1a, Vcpip1, Gramd2b, S100pbp, Cpeb2, Rap2a, Ywhae, Rab3gap1, Cblb, Rexo2, Ppm1b, Tbcel, Cpsf2, Txndc11, Gpld1, Kmt2a, Ctnnb1,
Fnip2, Dcp1a, Copb1, Klhdc1, C2cd5, Mpdu1, Sesn3, Rabl6, Man1a2, Phlpp2, Hycc1, Inafm2, Klhl9, Srp14, Tnpo2, Higd1a, Glud1, Ube3a, S2bpcox16, Nfya, Dpy19l3, Ufm1, Rapgef2, Krit1, Nherf1,
Ankrd13c, Khdrbs1, Wdr36, Ddx23, Flna, Kif23, Tmem167, Pkm, Ppp2ca, Zfp715, Traf7, Psip1, Vps36, Zbtb20, Lrrcc1, Rnf220, Map3k1, Socs7, Rpp40, Pds5a, Fndc3b, Plxna1, Arhgef11, Zfp740, Hp1bp3,
Xiap, Vasp, Pdcd4, Etfa, Pals1, Fam107b, Cbarp, Dyrk1a, Slc30a6, Gimap9, Rab40c, F830016B08Rik, Tmem201, Hbp1, Cited2, Gpr18, Uap1, Gse1, Eif3g, Rtn4, Ppa2, Mgat4a, Gstt1, Nsun4, Ptk2b,
Bbc3, Trim28, Tcf20, Pkn2, Rap1gds1, Lfng, Ibtk, Decr2, Hnrnpul2, Acin1, Arhgap26, Egr1, Trim32, Tmem67, Wdr44, Vps4b, Tbp, Cenpi, Khsrp, Usp46, Atrx, Chmp4b, Stag1, Zfp638, Clec12a,
Sec11a, Nifk, Yy1, Klhl28, Ssr3, Notch1, Ube2g2, Zfp236, Wbp11, Cul5, Mat2b, Impa2, Ube2b, Erbin, Plod1, Gcsh, Tmx3, Strn, Srrm2, Igdcc4, Setd7, Nfx1, Efl1, Skp1, Tmem123,
Uhmk1, Marchf9, Fbxl3, Slc16a3, Ran, Xpo5, Asah1, Cpq, Als2cl, Anxa2, Tmpo, Ankib1, Ccp110, Gna13, Rmdn1, Tmem38b, Herc1, Wipf2, Macir, Inf2, Aimp1, Mta3, Slc15a4, Rusc2, Srebf2,
Prps2, Spop, Slc20a1, Ssr1, Slc72a1, Cd53, Myof, Gramd1a, Helz2, Wdr3, Ncor2, Bloc1s6, Sh3bp5, Hivep1, Sart1, Gatd1, Cr1l, Setx, Arhgef6, Vars1, Zbed6, Zfp609, Tgds, Prpf40a, Babam2,
Fbxo3, Rmi1, Tep1, Tet3, Tasor, Brip1, Zbtb33, Ms4a6b, Pcnx1, Itsn1, Fgf2, Plec, Srsf2, Gls, Ccne2, Hnrnpa2b1, Cfl1, Htt, Zfp871, Fam234b, Rpap2, Kif11, Drg1, Fyn, Wipi2,
Prkci, Ccdc47, Crebrf, Prdx1, Dag1, Ing1, Mrpl28, Usp16, Washc4, Sun1, Map2k4, Nop58, Depdc1b, Mideas, Egr3, Herpud1, Cd101, Ankrd50, Rragc, Thap12, Igf2bp3, Inpp5d, Caap1, Stk17b, Heca,
Lrr1, Lif, Tbc1d22b, Sdcbp, Trp53inp1, Cul2, Ccl3, Atxn3, Prkaca, Bcorl1, Diaph1, Nfat5, Tmem127, Ajuba, Mtr, Sypl1, Ezh2, Adh5, Ccr7, Enc1, Myo9a, Frs2, Helz, Siah1a, Serinc1,
Bltp3b, Zbtb8os, Ndufs1, Mbd5, Itgb5, Uqcrc2, Itch, Seh1l, Brd7, Aars1, Tab2, St8sia4, Prkx, Foxn3, Zbtb18, Prpf8, Brca1, Ubr2, Kbtbd2, Tubgcp5, Rbbp7, Sec23ip, Ccnj, E2f2, Ap1b1,
Mob4, Vapb, Bltp1, Eif2a, Egln3, Nemp1, Uba3, Arpc5, Lyn, Blcap, Wee1, Ube2l3, Slc25a13, Arid1a, Arl2bp, Rnf213, Ubr3, Rasgrp1, Arid1b, Knop1, Slc30a4, Nek7, Pcyt2, Mbd4, Dcaf10,
Stim2, Lonp1, Churc1, Dhx15, Adk, Rpn1, Zfp407, Suv39h1, Ccnt1, Tlk1, Zc3h15, Pptc7, Lmbrd1, Arhgef3, Rbbp5, Trpm4, Tnks, Pnisr, Fem1b, Sap30, Lin9, Lasp1, Lgals9, Ms4a4c, Tmem94,
Nup107, Akirin2, Rif1, Jund, Larp4b, Csgalnact2, Cdc34, Slc9a6, Anp32a, Flt3l, Kat2b, Cdkn2d, Rab1b, Notch2, Amz2, Nrp2, Gtf2e1, Ezh1, Dync1li2, Luc7l2, Pop1, Cnot8, Slc25a11, Map3k7, Galnt1,
Mysm1, Psmc1, Zfp281, Fam120a, Mdn1, Atr, Uqcc1, Trmt5, Scfd1, Rnf19a, Rock1, Phlda3, Cplane1, Isoc2a, Ppp2r5e, Avl9, Nsmaf, Mboat1, Ylpm1, Hectd1, Ppp4r2, Dram2, Ccs, Ptbp3, Pdpk1,
Agpat4, Dcp2, Nr4a2, Cstf1, Golga1, Etfrf1, Ccdc18, Alcam, Satb1, Kif1b, Cdk16, Gadd45a, Inhba, Mef2a, Cltc, Stim1, Afdn, Oxct1, Map3k2, Vgll4, Slc25a3, Lpcat3, Hycc2, Ensa, Ints11,
Gtpbp1, Mctp2, 4930503L19Rik, Rnf111, Rtn3, Lemd3, Herc4, Eif3a, Slc39a10, Tbc1d10b, Lmbrd2, Slc44a2, Metrnl, Umps, Pus3, Aopep, Tfg, Nktr, Tpr, Rbm5, Pold3, Nsd2, Atg4b, Ssb, Slc5a3,
Anxa7, Appbp2, Dync1h1, Ppard, Pmp22, Btbd8, Ift46, Nme7, Tbc1d4, Mios, Ly6e, Rtf1, Dtl, Eif4e, Oxr1, Plrg1, Stat5a, Dcun1d4, Zdhhc21, Abcg1, Ccdc186, Acly, Srrm1, Slain1, Slc3a2,
Fam168b, Spred2, Yju2, Sik3, Hmgcs1, Nxf1, Wdr33, Evi5, Setbp1, Rffl, Aggf1, Atp2a3, Helb, Rplp0, Cib1, Cstf2, Usp25, Atad5, Kat6b, Nup50, Ugt1a5, Sin3b, Slc6a6, Slc41a1, Ncoa3,
Retreg3, Mybl1, Hspa14, Pcx, Eif4ebp2, Apc, Vegfa, Rlf, Stat5b, Rab3il1, Rdx, Slc25a5, Akt3, Pim1, Eif2s2, Iars1, Itpr2, B230219D22Rik, Igf1, Macroh2a1, Atp11c, Rwdd2a, Abi2, Kcnn4, Usp8,
Relch, Rora, Pcm1, Afg3l2, Taldo1, Ccnf, Asnsd1, Usp34, Ube2z, Nelfe, Gstcd, Lyst, Ccl9, Crem, Pum3, Pgrmc1, Tbl1xr1, Tcerg1, Cd300a, Rc3h1, Akap13, Vps18, Dsel, Ddx24, Ddx6,
Smg7, Plaa, Kif4, Tgoln1, Myb, Heg1, Arf3, Ptma, Ercc6, Sec61bl, Hibch, Daam1, Cdon, Zfp507, Spry4, H2ac10, Itga4, Zfp318, Tshz1, Frg1, Acadsb, Prrc2a, Pygb, Hmox2, Rapgefl1,
Unc93b1, Isyna1, Psma1, Hk2, Gnaq, Ccna2

Targets supported by HITS-CLIP, qCLASH (5):
- Naa25 (N(alpha)-acetyltransferase 25, NatB auxiliary subunit)
- Atxn7l3b (ataxin 7-like 3B)
- Sh3glb1 (SH3-domain GRB2-like B1 (endophilin))
- Dcaf12 (DDB1 and CUL4 associated factor 12)
- U2surp (U2 snRNP-associated SURP domain containing)

Targets supported by qCLASH (4):
- 2510039O18Rik (RIKEN cDNA 2510039O18 gene)
- Tmem97 (transmembrane protein 97)
- U2af2 (U2 small nuclear ribonucleoprotein auxiliary factor (U2AF) 2)
- Ubc (ubiquitin C)
